# CHEMBL87641

Organism: Homo sapiens
Source: DSigDB
Evidence: Therapeutic Target Database

Inhibitor (4):
GABRG2, GABRA3, GABRA2, GABRA5
